type 2 diabetes mellitus (part 2 of 2)
Xenopus tropicalis, Alliance of Genome Resources disease annotations

A diabetes mellitus that is characterized by high blood sugar, insulin resistance, and relative lack of insulin.

Identifier: DOID:9352
Synonyms: adult-onset diabetes mellitus; diabetes mellitus, noninsulin-dependent, late-onset; Diabetes Mellitus, Type II; Diabetes mellitus with hyperinsulinemia; insulin-resistant diabetes mellitus; Ketosis-Resistant Diabetes Mellitus
Parent terms: is a diabetes mellitus
Child terms with annotated genes: lipoatrophic diabetes mellitus (1); diabetic angiopathy (202)
Evidence codes: IEA electronic annotation

Associated genes, continued:
- calm1: marker via orthology, IEA based on Calm1 (Rno)
- kif6: implicated via orthology, IEA based on KIF6 (Hsa)
- bmal2: implicated via orthology, IEA based on BMAL2 (Hsa)
- crtc2: implicated via orthology, IEA based on Crtc2 (Rno)
- cxcl10: marker via orthology, IEA based on CXCL10 (Hsa)
- akt2: implicated via orthology, IEA based on AKT2 (Hsa), Akt (Dme), Akt2 (Mmu) | marker via orthology, IEA based on AKT2 (Hsa)
- bcl11b: implicated via orthology, IEA based on Cph (Dme)
- fgb: marker via orthology, IEA based on FGB (Hsa)
- nucb2: marker via orthology, IEA based on NUCB2 (Hsa), Nucb2 (Rno)
- ppargc1b: implicated via orthology, IEA based on PPARGC1B (Hsa)
- ccn2: marker via orthology, IEA based on Ccn2 (Rno)
- g6pc1.2: implicated via orthology, IEA based on G6pc1 (Rno) | marker via orthology, IEA based on G6PC1 (Hsa)
- f8: marker via orthology, IEA based on F8 (Hsa)
- pdx1: implicated via orthology, IEA based on PDX1 (Hsa) | marker via orthology, IEA based on PDX1 (Hsa), Pdx1 (Rno)
- serpinf1 (serpin peptidase inhibitor, clade F (alpha-2 antiplasmin, pigment epithelium derived factor), member 1): marker via orthology, IEA based on SERPINF1 (Hsa), Serpinf1 (Rno) | implicated via orthology, IEA based on SERPINF1 (Hsa); IEA based on Serpinf1 (Rno)
- f9: marker via orthology, IEA based on F9 (Hsa)
- insr: marker via orthology, IEA based on Insr (Rno) | implicated via orthology, IEA based on INSR (Hsa), InR (Dme), Insr (Rno)
- oga: implicated via orthology, IEA based on oga-1 (Cel)
- mapk1: implicated via orthology, IEA based on Mapk1 (Rno)
- mmp2: marker via orthology, IEA based on MMP2 (Hsa)
- mhc1-uba16: implicated via orthology, IEA based on HFE (Hsa)
- casp1: marker via orthology, IEA based on Casp12 (Rno)
- slc30a8 (solute carrier family 30 (zinc transporter), member 8): implicated via orthology, IEA based on SLC30A8 (Hsa)
- cat: marker via orthology, IEA based on CAT (Hsa)
- gstt1: implicated via orthology, IEA based on GSTT1 (Hsa)
- lpl: marker via orthology, IEA based on LPL (Hsa), Lpl (Rno) | implicated via orthology, IEA based on LPL (Hsa)
- aoc2: marker via orthology, IEA based on AOC3 (Hsa) | implicated via orthology, IEA based on Aoc3 (Rno)
- irs4: implicated via orthology, IEA based on chico (Dme)
- cyp11b1: implicated via orthology, IEA based on CYP11B2 (Hsa)
- aqp7: marker via orthology, IEA based on AQP7 (Hsa)
- igf1r: marker via orthology, IEA based on Igf1r (Rno) | implicated via orthology, IEA based on IGF1R (Hsa), InR (Dme)
- ednra: marker via orthology, IEA based on Ednra (Rno)
- mhc1-uba13.4: implicated via orthology, IEA based on HFE (Hsa)
- LOC116411653: marker via orthology, IEA based on Rarres2 (Rno)
- kcnn4: marker via orthology, IEA based on Kcnn4 (Rno)
- ucp2: implicated via orthology, IEA based on UCP2 (Hsa), Ucp2 (Rno) | marker via orthology, IEA based on Ucp2 (Rno)
- ptpn1: implicated via orthology, IEA based on PTPN1 (Hsa)
- mpst: marker via orthology, IEA based on Mpst (Rno)
- syt7: marker via orthology, IEA based on SYT7 (Hsa)
- crp.1 (C-reactive protein, pentraxin-related, gene 1): marker via orthology, IEA based on CRP (Hsa)
- shbg: implicated via orthology, IEA based on SHBG (Hsa)
- crp.2: marker via orthology, IEA based on CRP (Hsa)
- nampt (nicotinamide phosphoribosyltransferase): marker via orthology, IEA based on NAMPT (Hsa)
- adamts9: implicated via orthology, IEA based on gon-1 (Cel)
- nr2f6 (nuclear receptor subfamily 2 group F member 6): implicated via orthology, IEA based on svp (Dme)
- igf1: marker via orthology, IEA based on Igf1 (Rno) | implicated via orthology, IEA based on IGF1 (Hsa)
- cckar: implicated via orthology, IEA based on Cckar (Rno)
- retn.3: implicated via orthology, IEA based on RETN (Hsa)
- tnfrsf11b: marker via orthology, IEA based on TNFRSF11B (Hsa)
- XB5745823: implicated via orthology, IEA based on HBB (Hsa)
- alms1: implicated via orthology, IEA based on ALMS1 (Hsa)
- gpt2: marker via orthology, IEA based on Gpt2 (Rno)
- prkaa1: implicated via orthology, IEA based on Prkaa1 (Rno)
- tgfb1: marker via orthology, IEA based on TGFB1 (Hsa), Tgfb1 (Rno)
- LOC100490728: implicated via orthology, IEA based on HFE (Hsa)
- prkce: marker via orthology, IEA based on Prkce (Rno)
- slc2a4: implicated via orthology, IEA based on SLC2A4 (Hsa), Slc2a4 (Mmu)
- cyp11a1: marker via orthology, IEA based on Cyp11a1 (Rno)
- cxcl12: marker via orthology, IEA based on CXCL12 (Hsa)
- akt1: implicated via orthology, IEA based on Akt (Dme), Akt1 (Rno) | marker via orthology, IEA based on Akt1 (Rno)
- adra2a: marker via orthology, IEA based on Adra2a (Rno) | implicated via orthology, IEA based on ADRA2A (Hsa)
- timp3: marker via orthology, IEA based on TIMP3 (Hsa); IEA based on Timp3 (Rno)
- srd5a1: marker via orthology, IEA based on Srd5a1 (Rno)
- tcf7l2: marker via orthology, IEA based on TCF7L2 (Hsa), Tcf7l2 (Rno) | implicated via orthology, IEA based on TCF7L2 (Hsa)
- fabp3: implicated via orthology, IEA based on FABP3 (Hsa)
- lipe: marker via orthology, IEA based on LIPE (Hsa)
- bdnf: marker via orthology, IEA based on BDNF (Hsa)
- LOC100491547: marker via orthology, IEA based on Mmp3 (Rno)
- dnajc27: implicated via orthology, IEA based on ADCY3 (Hsa)
- hnf1a: implicated via orthology, IEA based on HNF1A (Hsa); IEA based on HNF1A (Hsa), Hnf1a (Mmu) | marker via orthology, IEA based on Hnf1a (Rno)
- casp7 (caspase 7): marker via orthology, IEA based on Casp7 (Rno)
- adm: marker via orthology, IEA based on ADM (Hsa)
- ffar2l: implicated via orthology, IEA based on FFAR1 (Hsa)
- aff3 (AF4/FMR2 family member 3): implicated via orthology, IEA based on lilli (Dme)
- lta: implicated via orthology, IEA based on LTA (Hsa)
- ppp1r3a: implicated via orthology, IEA based on PPP1R3A (Hsa); IEA based on PPP1R3A (Hsa), Ppp1r3a (Mmu)
- grin3a: marker via orthology, IEA based on Grin3a (Rno)
- ak1: marker via orthology, IEA based on Ak1 (Rno)
- apoh: marker via orthology, IEA based on APOH (Hsa)
- ctsl: marker via orthology, IEA based on CTSL (Hsa)
- apoc1: marker via orthology, IEA based on APOC1 (Hsa)
- cers2: implicated via orthology, IEA based on LAG1 (Sce)
- sod3: implicated via orthology, IEA based on SOD3 (Hsa)
- glo1: implicated via orthology, IEA based on GLO1 (Hsa), Glo1 (Dme)
- nr0b2: implicated via orthology, IEA based on NR0B2 (Hsa)
- p2ry12 (purinergic receptor P2Y, G-protein coupled, 12): implicated via orthology, IEA based on P2RY12 (Hsa)
- neurod1: implicated via orthology, IEA based on NEUROD1 (Hsa)
- esr1: implicated via orthology, IEA based on ESR1 (Hsa)
- gnb3: implicated via orthology, IEA based on GNB3 (Hsa)
- LOC100489735: marker via orthology, IEA based on Mmp3 (Rno)
- pomc: marker via orthology, IEA based on Pomc (Rno)
- insrr: implicated via orthology, IEA based on InR (Dme)
- vegfb: marker via orthology, IEA based on VEGFA (Hsa)
- adcy5: marker via orthology, IEA based on Adcy5 (Rno)
- ucp3: implicated via orthology, IEA based on UCP3 (Hsa); IEA based on UCP3 (Hsa), Ucp3 (Rno) | marker via orthology, IEA based on UCP3 (Hsa)
- g6pc1.3: implicated via orthology, IEA based on G6pc1 (Rno) | marker via orthology, IEA based on G6PC1 (Hsa)
- casq1: implicated via orthology, IEA based on CASQ1 (Hsa)
- azgp1 (provisional): implicated via orthology, IEA based on HFE (Hsa)
- apoa5: implicated via orthology, IEA based on APOA5 (Hsa)
- LOC100494743 (intercellular adhesion molecule 5): marker via orthology, IEA based on ICAM1 (Hsa), Icam1 (Rno)
- nos2: marker via orthology, IEA based on Nos2 (Rno) | implicated via orthology, IEA based on NOS2 (Hsa)
- LOC100495918: marker via orthology, IEA based on NPPB (Hsa)
- mhc1-uba5: implicated via orthology, IEA based on HFE (Hsa)
- nfe2l1: implicated via orthology, IEA based on Nfe2l1 (Mmu)
- kcnj11: marker via orthology, IEA based on Kcnj11 (Rno) | implicated via orthology, IEA based on KCNJ11 (Hsa)
- cdk7: implicated via orthology, IEA based on KIN28 (Sce)
- grb14 (growth factor receptor bound protein 14): implicated via orthology, IEA based on GRB14 (Hsa)
- mhc2-daa (major histocompatibility complex, class II, DA alpha): implicated via orthology, IEA based on HLA-DQA1 (Hsa)
- hspa1l: implicated via orthology, IEA based on HSPA1B (Hsa)
- mhc1-uaa (major histocompatibility complex, class I, UA alpha chain): implicated via orthology, IEA based on HFE (Hsa)
- timp1: marker via orthology, IEA based on TIMP1 (Hsa)
- cyp1a1: implicated via orthology, IEA based on CYP1A1 (Hsa)
- irs1: implicated via orthology, IEA based on IRS1 (Hsa); IEA based on IRS1 (Hsa), Irs1 (Mmu), Irs1 (Rno), chico (Dme)
- ccr2: marker via orthology, IEA based on CCR2 (Hsa), CCR5 (Hsa), Ccr5 (Rno)
- syt13: marker via orthology, IEA based on SYT13 (Hsa)
- ppargc1a: implicated via orthology, IEA based on PPARGC1A (Hsa) | marker via orthology, IEA based on PPARGC1A (Hsa), Ppargc1a (Rno)
- aoc3: implicated via orthology, IEA based on Aoc3 (Rno) | marker via orthology, IEA based on AOC3 (Hsa)
- srebf1: marker via orthology, IEA based on Srebf1 (Rno) | implicated via orthology, IEA based on SREBF1 (Hsa)
- cd36: implicated via orthology, IEA based on CD36 (Hsa) | marker via orthology, IEA based on CD36 (Hsa), Cd36 (Rno)
- vcam1: marker via orthology, IEA based on VCAM1 (Hsa)
- apcs.3: marker via orthology, IEA based on CRP (Hsa)
- fem1b: implicated via orthology, IEA based on Fem1b (Mmu)
- abca1: implicated via orthology, IEA based on ABCA1 (Hsa)
- ahi1 (Abelson helper integration site 1): marker via orthology, IEA based on AHI1 (Hsa)
- lipc: implicated via orthology, IEA based on LIPC (Hsa)
- ccl5: marker via orthology, IEA based on CCL5 (Hsa)
- hsp70: implicated via orthology, IEA based on HSPA1B (Hsa)
- ptprd: implicated via orthology, IEA based on PTPRD (Hsa)
- cers4: implicated via orthology, IEA based on LAG1 (Sce)
- casp3.2: marker via orthology, IEA based on CASP3 (Hsa)
- mhc1-uba12: implicated via orthology, IEA based on HFE (Hsa)
- xilr1: implicated via orthology, IEA based on GP6 (Hsa)
- dag1: marker via orthology, IEA based on Dag1 (Rno)
- mafa: implicated via orthology, IEA based on Mafa (Mmu) | marker via orthology, IEA based on MAFA (Hsa), Mafa (Rno)
- srebf2: implicated via orthology, IEA based on SREBF2 (Hsa)
- tnf (tumor necrosis factor): marker via orthology, IEA based on TNF (Hsa) | implicated via orthology, IEA based on Tnf (Rno)
- tbc1d4: implicated via orthology, IEA based on TBC1D4 (Hsa)
- acot2: implicated via orthology, IEA based on Acot2 (Rno)
- mhc1-uba1.2: implicated via orthology, IEA based on HFE (Hsa)
- LOC116406461: marker via orthology, IEA based on Ugt1a1 (Rno)
- kcnmb1: marker via orthology, IEA based on Kcnmb1 (Rno)
- gch1: implicated via orthology, IEA based on GCH1 (Hsa)
- fto: implicated via orthology, IEA based on FTO (Hsa) | marker via orthology, IEA based on FTO (Hsa), Fto (Rno)
- g6pd: marker via orthology, IEA based on G6PD (Hsa)
- dnmt1 (DNA methyltransferase 1): marker via orthology, IEA based on Dnmt1 (Rno)
- vps26a: implicated via orthology, IEA based on VPS26A (Hsa)
- lnpep: implicated via orthology, IEA based on Lnpep (Rno) | marker via orthology, IEA based on LNPEP (Hsa)
- ppp1r3c: implicated via orthology, IEA based on Ppp1r3c (Mmu)
- stat3: implicated via orthology, IEA based on STAT3 (Hsa)
- pklr: implicated via orthology, IEA based on PKLR (Hsa)
- LOC100491214: marker via orthology, IEA based on Mmp3 (Rno)
- epas1: marker via orthology, IEA based on Epas1 (Rno)
- agtr2: marker via orthology, IEA based on Agtr2 (Rno)
- g6pc1: marker via orthology, IEA based on G6PC1 (Hsa) | implicated via orthology, IEA based on G6pc1 (Rno)
- src: implicated via orthology, IEA based on SRC (Hsa), Src (Rno)
- MGC147402 (uncharacterized protein MGC147402): implicated via orthology, IEA based on HMGA1 (Hsa)
- gipr: marker via orthology, IEA based on GIPR (Hsa) | implicated via orthology, IEA based on Gipr (Rno)
- adipoq: implicated via orthology, IEA based on ADIPOQ (Hsa) | marker via orthology, IEA based on ADIPOQ (Hsa), Adipoq (Rno)
- tgfbr2: marker via orthology, IEA based on Tgfbr2 (Rno)
- ppp1cc: implicated via orthology, IEA based on Pp1-87B (Dme)
- cp: marker via orthology, IEA based on CP (Hsa)
- iapp: implicated via orthology, IEA based on IAPP (Hsa), Iapp (Mmu) | marker via orthology, IEA based on IAPP (Hsa)
- ctss: marker via orthology, IEA based on CTSS (Hsa)
- fxn: implicated via orthology, IEA based on FXN (Hsa)
- mhc1-uba15: implicated via orthology, IEA based on HFE (Hsa)
- crem: marker via orthology, IEA based on Crem (Rno)
- usf1: implicated via orthology, IEA based on USF1 (Hsa)
- dcx: marker via orthology, IEA based on Dcx (Rno)
- wfs1: implicated via orthology, IEA based on WFS1 (Hsa)
- hhex: implicated via orthology, IEA based on HHEX (Dme)
- nos1: marker via orthology, IEA based on Nos1 (Rno)
- ppp2ca: marker via orthology, IEA based on Ppp2ca (Rno)
- bax: marker via orthology, IEA based on Bax (Rno)
- hnf1b: implicated via orthology, IEA based on HNF1B (Hsa)
- LOC100494295: implicated via orthology, IEA based on BCHE (Hsa)
- uchl1: implicated via orthology, IEA based on Uch (Dme)
- lep: implicated via orthology, IEA based on LEP (Hsa); IEA based on Lep (Mmu), Lep (Rno)
- LOC105946938: marker via orthology, IEA based on IL1B (Hsa) | implicated via orthology, IEA based on IL1B (Hsa)
- f12: marker via orthology, IEA based on F12 (Hsa)
- cst8: marker via orthology, IEA based on CST3 (Hsa)
- mhc1-uba7.4: implicated via orthology, IEA based on HFE (Hsa)
- arrb2: marker via orthology, IEA based on Arrb2 (Rno)
- igf2: marker via orthology, IEA based on Igf2 (Rno)
- irs2: implicated via orthology, IEA based on IRS2 (Hsa), Irs2 (Mmu), chico (Dme)
- bad (BCL2 associated agonist of cell death): marker via orthology, IEA based on Bad (Rno)
- col3a1: marker via orthology, IEA based on Col3a1 (Rno)
- edn1: marker via orthology, IEA based on EDN1 (Hsa), Edn1 (Rno)
- slc2a3 (solute carrier family 2 member 3): marker via orthology, IEA based on SLC2A3 (Hsa)
- ghr: implicated via orthology, IEA based on GHR (Hsa)
- calcb: marker via orthology, IEA based on Calca (Rno)
- LOC108644500: marker via orthology, IEA based on Icam1 (Rno)
- hbe1.2: implicated via orthology, IEA based on HBB (Hsa), Hbb-b1 (Rno)
- apcs.2: marker via orthology, IEA based on CRP (Hsa)
- XB990108: marker via orthology, IEA based on CST3 (Hsa)
- fgf2: marker via orthology, IEA based on FGF2 (Hsa)
- eif3f (eukaryotic translation initiation factor 3 subunit F): marker via orthology, IEA based on Eif3f (Rno)
- LOC108644502: marker via orthology, IEA based on SYT13 (Hsa)
- cnr1 (cannabinoid receptor 1 (brain)): implicated via orthology, IEA based on CNR1 (Hsa)
- epo: marker via orthology, IEA based on EPO (Hsa)
- cat.2: marker via orthology, IEA based on CAT (Hsa)
- gpx3: implicated via orthology, IEA based on GPX3 (Hsa)
- fuca1 (alpha-L-fucosidase 1): marker via orthology, IEA based on FUCA1 (Hsa)
- pla2g7: implicated via orthology, IEA based on PLA2G7 (Hsa)

Further genes annotated to more specific terms (88):
- a2m (alpha-2-macroglobulin)
- a2mb (alpha-2-macroglobulin B)
- ace2 (angiotensin converting enzyme 2)
- aldh3b1 (aldehyde dehydrogenase 3 family member B1)
- angpt1 (angiopoietin 1)
- apoa4 (apolipoprotein A4)
- aqp4 (aquaporin 4)
- atg7 (autophagy related 7)
- bcor (BCL6 corepressor)
- cald1 (caldesmon 1)
- calu (calumenin)
- ccn1 (cellular communication network factor 1)
- cd34 (CD34 molecule)
- cd59 (CD59 molecule (CD59 blood group))
- cfb (complement factor B)
- cfh (complement factor H)
- cldn1 (claudin 1)
- clu (clusterin)
- col5a2 (collagen, type V, alpha 2)
- col6a3 (collagen type VI alpha 3 chain)
- coro1c (coronin 1C)
- cyba (cytochrome b-245 alpha polypeptide)
- dll4 (delta-like 4)
- egfr (epidermal growth factor receptor)
- eln1 (tropoelastin 1)
- elovl4 (ELOVL fatty acid elongase 4)
- eng (endoglin)
- enpp2 (ectonucleotide pyrophosphatase/phosphodiesterase 2)
- ep300 (E1A binding protein p300)
- f13a1 (coagulation factor XIII, A1 polypeptide)
- fas (Fas cell surface death receptor)
- flt1 (fms-related tyrosine kinase 1)
- fn1 (fibronectin 1)
- gapdh (glyceraldehyde-3-phosphate dehydrogenase)
- gc (group-specific component (vitamin D binding protein))
- gpx1 (glutathione peroxidase 1)
- gsr (glutathione reductase)
- hgf (hepatocyte growth factor)
- hras (HRas proto-oncogene, GTPase)
- igfbp1 (insulin like growth factor binding protein 1)
- il18 (interleukin 18 gene 1)
- il6r (interleukin 6 receptor)
- ireb2 (iron responsive element binding protein 2)
- itga4 (integrin subunit alpha 4)
- itgad (integrin subunit alpha D)
- itgb3 (integrin subunit beta 3)
- kcnj10 (potassium inwardly rectifying channel subfamily J member 10)
- kdm1a (lysine (K)-specific demethylase 1A)
- kdrl (kinase insert domain receptor like)
- keap1 (kelch like ECH associated protein 1)
- LOC100487834 (aquaporin-4)
- LOC100496615 (sialic acid-binding lectin)
- LOC100496716 (interleukin-18)
- LOC100497496 (coagulation factor XIII B chain)
- LOC101735096 (integrin alpha-D)
- LOC105948230 (alpha-1-antitrypsin)
- LOC116406470 (serine protease inhibitor A6-like)
- LOC116407803 (integrin alpha-M-like)
- map3k8 (mitogen-activated protein kinase kinase kinase 8)
- mespa (mesoderm posterior homolog A)
- mespb (mesoderm posterior homolog B)
- MGC89056 (MGC89056 protein)
- mhc2-dab (major histocompatibility complex, class II, DA beta)
- mmp14 (matrix metallopeptidase 14)
- mysm1 (Myb like, SWIRM and MPN domains 1)
- ngf (nerve growth factor)
- nppa (natriuretic peptide A)
- npr3 (natriuretic peptide receptor 3)
- nutf2 (nuclear transport factor 2)
- ocln (occludin)
- pdgfb (platelet derived growth factor subunit B)
- pdgfrb (platelet-derived growth factor receptor, beta polypeptide)
- pik3cg (phosphatidylinositol-4,5-bisphosphate 3-kinase catalytic subunit gamma)
- plk4 (polo like kinase 4)
- pten (phosphatase and tensin homolog)
- ptk2b (protein tyrosine kinase 2 beta)
- robo1 (roundabout guidance receptor 1)
- serpina3m (serine (or cysteine) peptidase inhibitor, clade A, member 3M)
- sgf29 (SAGA complex associated factor 29)
- slit2 (slit guidance ligand 2)
- sparc (secreted protein, acidic, cysteine-rich (osteonectin))
- srsf6 (serine/arginine-rich splicing factor 6)
- svep1l (sushi, von Willebrand factor type A, EGF and pentraxin domain containing 1 like)
- thbs1 (thrombospondin 1)
- timm44 (translocase of inner mitochondrial membrane 44 homolog)
- vdr (vitamin D receptor)
- vtn (vitronectin)
- XB5802829 (amphinase-4-like)
